Organism: Homo sapiens
Source: Probes & Drugs

Targets (8):
- ADRB3 (adrenoceptor beta 3): biochemical pActivity 5.6
- BCHE (butyrylcholinesterase): biochemical pActivity 6.25
- DRD3 (dopamine receptor D3): biochemical pActivity 5.05
- HTR1A (5-hydroxytryptamine receptor 1A): biochemical pActivity 5.96
- HTR2A (5-hydroxytryptamine receptor 2A): biochemical pActivity 6.75
- HTR2B (5-hydroxytryptamine receptor 2B): biochemical pActivity 6.77
- HTR2C (5-hydroxytryptamine receptor 2C): biochemical pActivity 6.41
- HTR6 (5-hydroxytryptamine receptor 6): biochemical pActivity 5.92

Compound: PD178773
